Phenotype: Calcification of cartilage
Species: Homo sapiens
Database: Human Phenotype Ontology gene annotations
Description: The presence of calcium deposition in cartilage.
Identifier: HP:0100593
Parent terms: is a Abnormal cartilage morphology; is a Ectopic calcification
Child terms with annotated genes: Stippled chondral calcification (2); Calcification of the auricular cartilage (4); Progressive calcification of costochondral cartilage (1); Costal cartilage calcification (3)

Genes with this phenotype in their diseases (5):
- MGP (matrix Gla protein): Keutel syndrome (ORPHA:85202, very frequent)
- HGD (homogentisate 1,2-dioxygenase): Alkaptonuria (ORPHA:56, very frequent)
- TNFRSF11B (TNF receptor superfamily member 11b): Familial calcium pyrophosphate deposition (ORPHA:1416, very frequent)
- DDR2 (discoidin domain receptor tyrosine kinase 2): spondyloepimetaphyseal dysplasia-short limb-abnormal calcification syndrome (OMIM:271665, 9/22)
- ANKH (ANKH inorganic pyrophosphate transport regulator): Familial calcium pyrophosphate deposition (ORPHA:1416, very frequent)

Further genes annotated to more specific terms (7):
- ABCC6 (ATP binding cassette subfamily C member 6)
- ENPP1 (ectonucleotide pyrophosphatase/phosphodiesterase 1)
- LBR (lamin B receptor)
- PEX2 (peroxisomal biogenesis factor 2)
- PEX5 (peroxisomal biogenesis factor 5)
- SLC26A2 (solute carrier family 26 member 2)
- ZBTB20 (zinc finger and BTB domain containing 20)
